Set: Breast HCC-1143 PDB:200001 HCC1143 R1-1
Species: Homo sapiens
Database: Enrichr library ProteomicsDB 2020
Set type: proteins with high abundance in a cell line or tissue by mass spectrometry
Resource: https://www.proteomicsdb.org/

Genes (447):
ABI1, ACOT7, ACSL3, ACTR2, ADAT1, ADCK5, ADISSP, AHCY, AHDC1, AHNAK2, AIMP1, AKAP10, AKT3, ALDH1A3, AP1S1, AP3M2, AP4S1, APIP, APOBEC3B, APPBP2, APTX, ARF1, ARHGAP39, ARMC5, ARRDC1,
ASB6, ASRGL1, ASS1, ATP10B, ATP6AP1, ATP6V0C, ATP6V0D2, AZGP1, B4GALT4, BARD1, BCOR, BROX, BTF3, C6orf120, CA12, CA2, CA8, CAND1, CAPN1, CASZ1, CBFA2T2, CCND1, CCNDBP1, CCPG1, CCT2,
CD109, CDC42EP1, CEACAM1, CERCAM, CERS2, CHURC1, CLDN7, CLEC3B, CLIC1, CLMN, CLN3, COMMD10, COMMD5, COMT, COPE, COXFA4L3, CPNE3, CPQ, CRIP2, CRKL, CRTC2, CSPP1, CSTB, CYB561, CYB5R3,
CYFIP1, DAG1, DCUN1D4, DDT, DDX6, DERL1, DIP2A, DMXL2, DNAH10, DNPEP, DOLPP1, DOP1B, DPP8, DSC3, DYNLRB1, DYNLT1, DYNLT3, EBAG9, EBP, ECE1, EEF1B2, EEF1D, EFEMP1, EIF3F, ELF3,
ELMO3, ELOVL7, EML1, ENOSF1, EPC1, EPPK1, EPRS1, ERF, ERP29, ESPN, ETHE1, ETV3, EVI5, FAAP100, FAM3C, FAM8A1, FAM91A1, FBLN2, FBP1, FBXO11, FBXO3, FCER1G, FIGNL1, FKBP2, FKBP3,
FLG2, FRMD4A, GALNT3, GAN, GCSH, GDI2, GFUS, GLB1, GLRX2, GLS, GLUL, GNB1L, GNPNAT1, GORASP1, GOSR2, GSTZ1, GTF2IRD1, GYG1, HACL2, HEATR6, HELB, HJURP, HLCS, HOMER3, HPRT1,
HPS3, HSP90AB4P, HSPA13, HSPA2, HSPB1, HSPB8, IFITM3, IGFBP7, IGSF3, IRAK1, IRS1, IRS2, ITCH, ITFG2, ITGA3, ITGAV, ITGB8, ITIH2, KARS1, KCNN4, KCTD9, KDM4A, KDM6A, KIAA0930, KIAA1191,
KLC3, KRT14, KRT23, KRTCAP2, L2HGDH, LAMA3, LARP6, LATS1, LLPH, LMTK2, LPP, LRRC8A, LRRC8E, LYST, MAML1, MANSC1, MAP3K6, MAPK13, MAPKAP1, MASTL, MB, MCL1, MCM5, MCTS1, MED31,
MKNK1, MMADHC, MMGT1, MOB1A, MRPL33, MSLN, MVK, MYADM, MYG1, MYO10, MZT2B, NAP1L1, NARS1, NAXD, NCKAP1, NCOA6, NDEL1, NDUFB9, NFIX, NIPA1, NIPSNAP1, NME2P1, NOTCH3, NPEPL1, NPEPPS,
NRAS, NRCAM, NRP1, NT5DC3, NTAQ1, NUDCD1, NUDT14, NUDT5, OLA1, OSTC, OTUB1, PACS2, PACSIN1, PAFAH1B1, PAICS, PAK4, PATJ, PCGF3, PCMT1, PCMTD1, PCNX3, PDXK, PFN1, PGK1, PGS1,
PHACTR2, PHF12, PHF21A, PIGN, PIGQ, PIP4K2C, PITRM1, PLD1, PLD2, PLS3, PLXDC2, PLXNA1, PLXNA2, PNP, PNPO, POFUT1, POLE2, POLI, POMK, PPA1, PPDPF, PPFIA1, PPFIA3, PPIP5K1, PPP1R37,
PPT1, PRDM15, PRKCI, PRKRA, PRMT1, PROM1, PRPS2, PRPSAP1, PRSS3, PRTFDC1, PSMA5, PSMB1, PSMB2, PSMB3, PSMB5, PTGES3, PTOV1, PTPN14, PTPRG, PYGM, PZP, RAB12, RAB14, RAB21, RAB3A,
RAC1, RAC3, RALGPS2, RBBP9, RBMS2, RBP1, REEP3, REST, RGL2, RHBDF2, RHPN2, RNH1, ROMO1, RPL11, RPL21, RPL23, RPL37A, RPL4, RPL9P8, RPS3, RPS4X, RPS6KB1, RPS8, RTKN, SCAMP1,
SDC2, SDCBP, SDF2, SDSL, SELENOM, SEMA3C, SENP6, SERGEF, SERPINA7, SERPINB5, SERPINB7, SERPINC1, SERPINF1, SERPINF2, SEZ6L2, SFRP1, SIK2, SIX4, SLC23A2, SLC25A32, SLC25A35, SLC25A36, SLC25A5, SLC27A4, SLC39A6,
SLC44A2, SLC5A6, SLC9A1, SLC9D1, SNRPD1, SNX14, SORBS2, SOX9, SPIRE1, SPPL2A, SPR, SQLE, SREBF2, STARD13, STC2, STX16, STX5, SULT1A1, SURF4, SUSD2, SYPL1, TAB2, TACSTD2, TAX1BP3, TBC1D9B,
TBL1XR1, TBX3, TDRKH, TFRC, TGFB2, TGFBR1, TIMM22, TJP3, TK1, TM9SF2, TMED2, TMEM131, TMEM132A, TMEM165, TMEM181, TMPPE, TNRC18, TNRC6C, TOMM7, TOR1B, TOR2A, TP53, TPCN1, TPD52L1, TRERF1,
TRIM29, TRIM47, TRIP13, TRPM4, TRPS1, TRUB2, TSPYL2, TTC21B, TTLL12, TTPAL, TUBA1C, TUBAL3, TUBB4A, U2AF2, UBE2A, UBE2C, UBE2H, UBE2V2, UBOX5, UBQLN1, UBQLN4, UCKL1, UFM1, USP32, USP40,
USP8, VAMP3, VPS26A, VPS4B, VPS54, WDR45, WIPI1, XYLB, YBX2, YIPF3, ZBTB2, ZBTB44, ZDHHC13, ZFP91, ZFTRAF1, ZFYVE21, ZMIZ2, ZNF346, ZNF48, ZNF574, ZNF579, ZYG11B
